# Erythroleukemia (Erythroid/Myeloid)

Organism: Homo sapiens
Source: Harmonizome dataset DisGeNET Gene-Disease Associations
Set type: disease
Association: gene-disease associations curated from genetic association studies
Measurement: genetic association by data aggregation from genome-wide association and other genetic association studies

Genes (227):
ABCB1, ABCB6, ABCC1, ABL1, ACKR3, ACTB, ADRA1A, ADRA2B, AKR1B1, ALAS2, ALOX12, ANXA4, ANXA6, AQP1, ATG5, ATG7, ATP6AP2, BAX, BCL2, BCR, BECN1, BMI1, BRS3, BTK, CALCR,
CARM1, CASP3, CD19, CD24, CD34, CD44, CDKN1A, CEBPA, CLDN10, CNBP, COL11A2, COMMD3-BMI1, CPOX, CR1, CSF2, CTNNB1, CXCR4, CXCR6, CYLC1, CYLC2, CYP2S1, DKC1, DMD, DNASE1, E2F1,
E2F4, E2F6, EDNRA, EGR1, ELF4, EPAS1, EPHB2, EPO, EPOR, ERG, ERVW-1, EZH2, FANCB, FDXR, FECH, FLI1, FLII, FLT4, FUT8, G6PD, GAB1, GATA1, GFI1, GFI1B, GLB1,
GORASP1, GP1BA, GPR42, GSTP1, GYPA, GYPB, GYPE, HBA1, HBA2, HBB, HBD, HBE1, HBG1, HBG2, HBQ1, HBZ, HCAR3, HEMGN, HEXIM1, HMOX2, HNRNPA1, HOXD3, HRAS, HSF2, HSP90AA1,
HSPA4, HSPG2, ID3, IDH2, IDUA, IL11, IL3, IL5, IL5RA, IL6, ILF3, INHBA, ITGA2B, JAK2, JAK3, KDM1A, KIT, KRT7, LONP1, LPA, LPAR2, LYL1, MAFK, MAPK1, MAPK3,
MAPK8, ME2, MEF2C, MEFV, MINDY4, MLF1, MTTP, MTUS1, MYC, NECTIN1, NFE2, NFE2L2, NME1, NONO, NOTCH1, NPTN, NRAS, NUDC, P2RY6, PARP1, PBX2, PCNA, PDCD5, PDGFB, PDIK1L,
PF4, PIAS3, PIK3CA, PIK3CB, PIK3CD, PIK3CG, PIM1, PLAT, PML, POTEF, POU2F1, PPARG, PRDX2, PRDX3, PRMT1, PRMT5, PTGS2, PTPMT1, RAB2A, RAB8A, RARA, RARG, RASA3, RELA, RPS6KB2,
RUNX1, S1PR4, SCLY, SHMT2, SIX1, SLC12A9, SLC22A1, SLC25A18, SLC4A1, SMAD7, SPI1, SPIB, SPTAN1, SRGN, SRI, SSTR4, STAT1, STAT3, STAT5A, STAT5B, STK38, SYT1, TAL1, TBC1D9, TBXA2R,
TBXAS1, TFCP2, TFF3, TFPI, TFR2, TFRC, TGFB1, TGFB2, TGFBI, TGM2, TH, THRA, TIMP1, TNF, TNFRSF8, TP53, TPI1, TRPA1, UBASH3B, UCKL1, VEGFA, WNK1, WRN, WT1, ZFPM1,
ZNF148, ZNF410

Link: https://www.disgenet.org/browser/0/1/0/C4520840
